Gene set: Cyclosporine
Species: Homo sapiens
Database: Harmonizome dataset DrugBank Drug Targets
Link: http://www.drugbank.ca/drugs/DB00091
Set type: drug
Association: protein-drug associations by manual literature curation
Measurement: association by literature curation

Genes (23):
- ABCC2 (ATP binding cassette subfamily C member 2)
- CYP2C19 (cytochrome P450 family 2 subfamily C member 19)
- CYP2D6 (cytochrome P450 family 2 subfamily D member 6 (gene/pseudogene))
- PPP3R2 (protein phosphatase 3 regulatory subunit B, beta)
- SLCO1A2 (solute carrier organic anion transporter family member 1A2)
- SLC10A1 (solute carrier family 10 member 1)
- CYP2C8 (cytochrome P450 family 2 subfamily C member 8)
- PPIA (peptidylprolyl isomerase A)
- ABCG2 (ATP binding cassette subfamily G member 2 (JR blood group))
- SLC10A2 (solute carrier family 10 member 2)
- SLC22A6 (solute carrier family 22 member 6)
- CYP3A4 (cytochrome P450 family 3 subfamily A member 4)
- CYP2C9 (cytochrome P450 family 2 subfamily C member 9)
- PPIF (peptidylprolyl isomerase F)
- ABCC1 (ATP binding cassette subfamily C member 1 (ABCC1 blood group))
- SLCO1B1 (solute carrier organic anion transporter family member 1B1)
- CYP3A7 (cytochrome P450 family 3 subfamily A member 7)
- CAMLG (calcium modulating ligand)
- ABCB11 (ATP binding cassette subfamily B member 11)
- ABCC10 (ATP binding cassette subfamily C member 10)
- ABCB1 (ATP binding cassette subfamily B member 1)
- ABCC3 (ATP binding cassette subfamily C member 3)
- CYP3A5 (cytochrome P450 family 3 subfamily A member 5)
